Neural crest cell, Brain
Mus musculus, CellMarker 2.0

Cell Ontology: CL:0011012
Papers: CD49f high Defines a Distinct Skin Mesenchymal Stem Cell Population Capable of Hair Follicle Epithelial Cell Maintenance. The Journal of investigative dermatology 2019 (PMID 31494092)
Tissue: Brain
Condition: normal

Marker genes (4):
- Foxd3 (forkhead box D3): experiment (PMID 31494092)
- Nestin: experiment (PMID 31494092)
- Pax3 (paired box 3): experiment (PMID 31494092)
- Sox10 (SRY (sex determining region Y)-box 10): experiment (PMID 31494092)
